Organism: Homo sapiens
Source: ChEA3 tissue library, cervix
Content: genes co-expressed with the factor in samples of this tissue

Co-expressed genes (300):
ADGRB1, MAP3K14, HTR6, IGSF9B, CTD-2319I12.9, SOX8, ISYNA1, HSPA1B, GABRD, SOX2, SPRY1, KLHDC8A, SLC8A2, NALF2, SYT3, FBLL1, KISS1R, RNASEH1P1, MAGEA4, BEND4, SEMA3D, TMEM179, NF1P8, DCDC2, KIF1A,
RGS4, HMX1, OTOL1, RAB39B, AC243734.1, CACNG7, AC133551.1, PRRT4, TP53TG3F, CA8, TMEM88, KAAG1, MED15P8, HOXD1, MRPS36P5, MMRN1, CUX2, RP11-510P12.1, CAMKV, GRID2, GATA4, TP53TG3C, MKNK2P1, LIN28B, AC092013.1,
TUBB4A, TINAG, KIF5A, PALM3, LINGO1, RP11-364B14.3, KCNH2, ENTREP2, RP5-961K14.1, TUBB2B, TP53TG3GP, HCRTR2, PPP1R1A, HMGB3P18, USP44, RP11-191H23.1, DEFB134, RP11-129H15.1, PIANP, NF1P10, GLDC, AL049829.1, SPMIP2, GS1-600G8.4, SUMO1P1,
CACNA2D2, CBLN1, ZNF705G, TBC1D3P1, OR8A1, ZSCAN1, RP11-404K5.1, OLIG2, RP11-536C10.17, PPM1E, RP5-1033K19.2, SNCB, DASS-161H22.6, ADGRG6, RP11-47A17.2, CLUHP4, CDRT15P10, DNAJB1, TRIML1, MAGEA5P, SP3P, CCDC63, NR5A2, CTNNA3, C2orf69P1,
EFNB3, MYOZ2, ATXN3L, SCG2, NLRP4, CYP1D1P, SYN1, PAX2, RP11-15H7.2, CARD18, TMEM183AP1, RP11-436H11.1, APBB2, ZNF280A, SEMA3E, RP11-432M8.17, NR2E1, GRIK4, TPSG1, KIF5C, XXBAC-BPG32J3.22, CCT7P2, REEP2, NMS, CLUHP5,
PRR36, PCSK1N, GNAT3, TGIF2LX, MLLT10P2, CES5AP1, NF1P7, TOX, NKAIN1P1, CDH18, TP53TG3B, MAGEA10, MAB21L2, PAX3, ERHP2, GJA3, MAGEA2, ZNF705D, LRRC53, PALD1, IGHV2OR16-5, PARP1P2, IGHV3-52, DRD5P2, IGKV2D-30,
IGHV4-4, IGLON5, ADAM11, DSCR4, RP11-261B23.1, AC104073.1, PM20D1, ELOCP18, RNASEH1P2, CH17-224D4.2, MC5R, SLC45A1, MEIOB, SBK1, DPP3P2, DDX11L16, DUX4L19, RNF128, GPC3, SCAMP5, RPE65, RP11-165D20.1, COL26A1, DUSP15, RP1-186E20.1,
GPC4, HBQ1, PHLPP1, NPPC, CH17-13I23.1, ADAM2, PANX3, TRIM48, CNN2, KCNQ2, KCNC3, PHF21B, CH507-9B2.5, SRXN1, ACTL6B, CH17-224D4.1, CT476828.21, CT476828.5, SLC32A1, CRMP1, LY6H, IGKV2OR22-4, STUM, LDHBP3, RP11-81H14.4,
EMID1, IGHV3OR16-9, TATDN2P3, UBC, ACTG1P22, IGHV3-43, OLFM3, MGAT3, VAX1, GAP43, ZNF705CP, NFATC2, RP11-763B22.7, LGALS7, MED16, NKX2-5, ZNF849P, MAGEC1, DLGAP1, ERBB4, HSPA1A, CYP26A1, RP11-746M1.2, SLC22A17, LIF,
SOSTDC1, DIRAS1, CH17-60O17.7, PDE4DIPP1, PAX7, RP11-257I8.1, MAPT, TMEM151A, SPRY4, CH507-236L23.2, CH507-338C24.2, CCDC140, EPHA8, KIRREL2, FAM169A, CFAP77, SCGB3A2, RP11-536C10.20, PNMA8A, OR2H2, NKAIN1, NPPB, ANKRD1, IGKV3D-11, IGHV3OR16-7,
DLGAP3, AC136612.1, TENM3, RP11-91J3.1, IGLV8-61, CEND1, LHFPL4, POM121L2, RP11-178C3.8, NID1, REG3G, MTNR1A, SKI, GP1BB, BTG4, PDZD4, MRPL9P1, IGKV1-39, C2orf72, CCDC92B, LRRC3B, ADAM18, RP11-713C19.1, OTX2, SOCS5P5,
GTSF1, ATP1A3, ADAMTS4, RP11-673C5.1, OLFM2, ATP5PBP7, HMOX1, UCHL1, UQCRFS1P3, FAM90A7, IGLV6-57, IGHV1-67, IGLV4-3, IGHV1-69-2, LRRC4B, DRD5, CNGA4, C2CD4C, KIF17, GNAQP1, NEBL, VWA3A, DCAF7, FGFR3P5, AKAP6

Transcription factor: ZFHX2 (zinc finger homeobox 2)
